# esotropia

Organism: Homo sapiens
Source: Harmonizome dataset DISEASES Text-mining Gene-Disease Association Evidence Scores
Set type: disease
Association: gene-disease associations from automated text-mining of biomedical literature
Measurement: association by text-mining

Esotropia is a strabismus in which the eye turns inward toward the nose. (Human Disease Ontology, DOID_9840)

Genes (78):
LMLN, PRELID1, EBP, CHN1, GLRB, ZC3H13, SURF1, UBE2A, PDLIM1, KCNV2, PMM2, ROBO3, CTDP1, DDT, FRMD7, SEMA7A, PPT1, FOXL2, ADGRG1, VANGL2, WDHD1, PTCH1, EVC2, OSTM1, COL9A1,
NMS, PAF1, TBCE, CLCN7, EVC, KIF21A, TCIRG1, HTN3, FBLIM1, NR2E3, CYCS, YARS1, EFNB1, DPT, COL11A1, DSE, FZD4, CLCN1, GREM2, GK, EFNB2, TYRP1, EP300, MGAT5, TBP,
HEXB, FGF19, AXL, LRP2, PTER, ADCYAP1, WDFY2, MCM8, SERPINA7, TF, CREBBP, LARS1, IKBKG, COL2A1, PKD1P6, FOXP2, PPP1R12A, BSG, ATP7B, PIDD1, PAX6, F12, CA2, HEXA, PKD1,
OXA1L, SUMO2, FGFR3
